microRNA set: C1QTNF9
Species: Homo sapiens
Database: miEAA, miRTarBase mature

microRNAs (2):
hsa-miR-181a-5p, hsa-miR-31-5p
